TOR signaling (GO:0031929)
Caenorhabditis elegans, WormEnrichr library GO Biological Process GeneRIF Predicted zscore

Set type: genes predicted for the term from their co-expression with genes already linked to it

Genes (200):
aat-5, abts-3, acy-3, adm-2, aex-3, ajm-1, akap-1, alg-1, apl-1, atf-7, atgp-1, B0198.3, bam-2, C11E4.6, C24A8.6, C34F6.10, camt-1, ccch-1, ceh-18, cfi-1, ckr-2, clip-1, cpna-5, csnk-1, daf-16,
daf-19, daf-5, deb-1, dip-2, dlk-1, dmd-6, dnbp-1, dyc-1, dyn-1, egl-10, egl-19, egl-30, egl-44, egl-8, ephx-1, exc-7, F07C6.4, F21D12.3, F26F12.3, F28C1.3, F32B5.7, F43B10.1, F57A8.1, feh-1, fln-2,
fmil-1, frm-3, frm-7, ftt-2, gbb-1, gfrl-1, gid-2, gpb-1, gpcp-1, grk-1, H10E21.5, hda-4, hif-1, hlb-1, hlh-11, hlh-30, inx-1, ist-1, jac-1, jmjd-3.1, jph-1, K05F1.6, K09F5.6, K10C3.4, kcc-2,
kin-1, kin-2, kin-20, kin-29, kin-36, klp-4, kola-1, ldb-1, lec-3, let-526, let-60, let-756, lev-10, lgc-39, lin-14, lin-59, lst-2, M02E1.1, mdt-15, mig-10, miz-1, mnk-1, mpz-1, mvk-1, myo-2,
myrf-2, ncx-2, ndrr-2, nep-11, nfki-1, nhr-1, nhr-14, nhr-3, nhr-45, nhr-88, nhx-4, nkb-1, nlg-1, nosr-1, nrx-1, olrn-1, pac-1, par-1, pat-12, pde-3, pde-4, pef-1, pes-4, pitp-1, pkc-1,
plc-1, plpp-1.1, pry-1, ptp-1, ptp-3, R04E5.8, rab-11.1, rgs-6, rho-1, ric-7, rig-3, saeg-1, sca-1, scd-1, sek-1, sem-4, shn-1, sipa-1, slo-1, sma-9, smp-1, soc-2, spv-1, sup-12, sup-37,
T12A7.2, T13H5.1, T19C3.4, T28B11.1, T28D6.4, tax-6, tmem-184, toe-4, tom-1, tpa-1, tps-1, trp-2, tub-2, unc-1, unc-10, unc-103, unc-108, unc-13, unc-14, unc-16, unc-18, unc-2, unc-36, unc-43, unc-44,
unc-51, unc-53, unc-7, unc-70, unc-73, unc-82, unc-83, unc-9, unc-94, unc-96, vha-13, vhp-1, W03G11.4, W06H8.6, xbx-5, Y43E12A.2, Y43F8C.3, Y54G2A.26, Y97E10C.1, zag-1, ZC190.4, zfh-2, zfp-1, zip-9, zoo-1
